Organism: Bos taurus
Source: Gene Ontology annotations
Aspect: biological process
Evidence codes: IBA biological aspect of ancestor; IEA electronic annotation

Genes annotated directly (4):
- RPIA (ribose 5-phosphate isomerase A): involved in, IEA; IBA
- TKT (transketolase): involved in, IBA
- TALDO1 (transaldolase 1): involved in, IBA; IEA
- SHPK (sedoheptulokinase): involved in, IBA; IEA

GO term: pentose-phosphate shunt, non-oxidative branch
The branch of the pentose-phosphate shunt which does not involve oxidation reactions. It comprises a series of sugar phosphate interconversions, starting with ribulose 5-P and producing fructose 6-P and glyceraldehyde 3-P.
Identifier: GO:0009052
Synonyms: pentose phosphate pathway, non-oxidative branch; pentose phosphate shunt, non-oxidative branch; pentose-phosphate pathway, non-oxidative branch
Parent terms: is a generation of precursor metabolites and energy; is a glyceraldehyde-3-phosphate metabolic process; part of pentose-phosphate shunt
